# positive regulation of developmental process (GO:0051094)

Organism: Danio rerio
Source: FishEnrichr library GO Biological Process GeneRIF
Set type: genes linked to the term through PubMed papers that mention both

Genes (13):
ambra1a, ambra1b, cap2, cd36, dhfr, egr2b, flna, lhx2b, lhx9, prdm1a, rab5aa, spry4, vim
